Organism: Danio rerio
Source: FishEnrichr library Phenotype GeneRIF Predicted zscore
Set type: genes predicted for the term from their co-expression with genes already linked to it

Genes (88):
rock2a, notch3, myh10, cav1, lama5, gli2a, znf503, pard6gb, mdka, pdgfra, amotl2a, lfng, col4a6, fbn3, fn1a, jam3b, kremen1, aqp3a, scrib, lamb1a, col4a5, net1, vclb, gpc4, col1a1a,
ptch2, ephb4a, col18a1a, cemip2, cd2ap, wls, plod1a, fgfr1a, angptl2b, ism1, sulf1, fzd7a, ctnna1, cdon, grhl1, fgfr2, adgra2, krt8, tp63, ephb4b, itgav, boc, myo1cb, erbb2, smo,
dusp6, tfap2c, akt2, vangl2, igf2bp1, col1a1b, creb3l2, plxnb2a.1, cdh2, jupa, fzd2, enc3, lama1, frem1b, itga8, ntn2, prdm5, col12a1b, wnt5b, zbtb16a, gli2b, dag1, dock1, frem3, gli1,
sox9a, myo18ab, lrp5, ajuba, gspt1l, dtnba, hmcn2, flncb, sec31a, myh9a, mmp15b, ackr3b, gfpt1

Set: morphogenesis of embryonic epithelium
